# SUDHL4_HAEMATOPOIETIC_AND_LYMPHOID_TISSUE

Organism: Homo sapiens
Source: Harmonizome dataset CCLE Cell Line Proteomics
Set type: cell line
Association: gene-cell line associations by differential expression of genes across cell lines
Measurement: protein expression by mass spectrometry

Diffuse Large B-Cell Lymphoma, NOS cell line (Cancer Cell Line Encyclopedia)

Genes (314):
ME1, IL1RAP, PPP1R37, SYNGAP1, STBD1, TBX3, MUC5B, TTC38, GPC6, BACC1, DECR2, PANK2, MRPS11, RBP7, RPS27L, SS18L1, EVI5, RNF170, TMEM43, CNTNAP1, SMYD4, FOXK2, DUSP4, IFT38, MARS2,
ORC6, JMJD6, GINM1, ALKBH6, SNTB2, ZMPSTE24, DIPK2A, CAV2, PZP, HGD, NFE2L2, MANEAL, LRATD2, SPG21, TM9SF4, YY1AP1, KRT17, FASTKD3, PIP5K1C, JUN, SEPTIN10, PI4KAP2, CTNNB1, LARP6, PNPLA8,
FUCA2, TMEM126B, RNF146, MRRF, MACF1, SPINT1, EI24, MAGI1, ATP1A4, VSNL1, UPF2, HSPG2, DIP2C, PEBP1, EPB41L5, PRR14, POLR1H, PTBP1, AMMECR1, CAMKK1, OSBP2, CYB5B, THBD, TMEM263, ST3GAL4,
GATA6, GAPVD1, DGKH, SCAMP1, MARCHF5, CRACDL, WDR36, NUP155, RNF185, KRT76, TMOD3, RTN1, ATP2B4, C3orf38, ZCCHC9, RAB23, ATP6AP2, MTCH1, HPCAL4, AMOT, PCBP1, EPB41L1, EIF4G3, CLIC2, GNG4,
QSOX1, HNRNPR, SLC5A3, STEAP3, TRIM13, RAB5C, ERBIN, PSMA8, ZNF451, FAM241A, NAPRT, PAXX, PSMD12, RBM27, ZC3H14, GGACT, IGFN1, LYAR, SORT1, CBARP, ADAM9, RAB1B, GJA1, PPTC7, LSM12,
MRPL28, ARPC3, DEGS1, CPQ, MAP4, MAP3K3, RAP1GDS1, UBE2G2, SOS1, AGAP3, GALNT10, MYO5C, PGAP6, CAMK4, ABHD12, CHML, LLGL2, COX14, PLGRKT, EPRS1, CLCN7, ALDH1A2, POC5, TENT4B, CP,
IKBIP, TNS4, OPTN, NDUFAF6, STX12, ESPL1, TRAPPC10, C1QBP, GOLGB1, TMEM106B, ITGA5, TBL1X, DNAJC11, TMEM165, PDSS1, CSTF2, SEC61A1, PRKAR1B, SYNGR1, RRP8, NEDD1, UTRN, NDUFA12, PITX3, PTPN11,
UBR7, CRELD1, PDLIM1, C5orf15, RBM4B, REPS2, RAE1, PPIB, KLHL22, STOM, ITGA2, DEPDC1B, LENG9, MYLK, CARD19, LRRC8E, APBB1, PHLDB3, DSG3, GALNT5, NENF, CEP295, RCAN1, NDRG1, HPSE,
MAP4K4, LPGAT1, SUN1, RABGEF1, LAMB1, NBN, AGRN, EMC4, NACC1, ERGIC1, SLTM, TRA2A, MTX2, RPS25, NAV1, DAPK1, RBM8A, INPP4A, NPEPL1, HERC5, MOV10, CD274, IPO7, WLS, CEP112,
MRPL41, MRPL53, MAN2A1, FAM120A, BAG1, RREB1, TRIM37, SSBP3, MBD2, PARL, CDC23, KDM1A, HBS1L, SRPK2, PTK2, ESYT1, DHODH, IFT54, TMEM62, FAM89B, EHD4, PSPC1, SPR, ATP11A, SLC12A5,
ENDOD1, RBBP4, SAE1, CRIM1, SEH1L, ALKBH1, EIF4G1, EPS15, HNRNPA3, FHIT, GGH, GSTO1, PRKCSH, KANSL3, IFT27, SYTL5, PPIC, ZBED1, LGALS3BP, TRIP6, IVD, DPYSL4, DUSP23, STK11, CHTOP,
FADD, TSPYL1, SUZ12, TLCD4, TDRD7, GTPBP10, RPL5, DYNC1H1, UBE2V1, HSPA4, EMC2, TXNRD3, BMPR2, NNT, SFT2D2, IRF2BP2, SQOR, PTS, CCDC120, LTBP4, ZNF830, NEDD4, PRDX5, TRUB2, AK1,
MEGF9, ERGIC3, SRP72, HSPA6, NAGLU, SKP1, PHLPP1, LARP7, ZNF777, GIPC1, MTA1, LRP8, UBA7, NEU1

Link: https://depmap.org/portal/cell_line/SUDHL4_HAEMATOPOIETIC_AND_LYMPHOID_TISSUE
